# UCUCAAG

Organism: Arabidopsis thaliana
Source: miEAA, miRBase Seed family mature

microRNAs (1):
- ath-miR825
